Organism: Homo sapiens
Source: KEA3, PIPs library
Content: binding partners predicted by PIPs

Interacting proteins (10):
- DLG1 (discs large MAGUK scaffold protein 1)
- RELA (RELA proto-oncogene, NF-kB subunit)
- ITPKA (inositol-trisphosphate 3-kinase A)
- MYF5 (myogenic factor 5)
- CREB1 (cAMP responsive element binding protein 1)
- WAS (WASP actin nucleation promoting factor)
- FGR (FGR proto-oncogene, Src family tyrosine kinase)
- CAMKK1 (calcium/calmodulin dependent protein kinase kinase 1)
- IQGAP1 (IQ motif containing GTPase activating protein 1)
- IQGAP2 (IQ motif containing GTPase activating protein 2)

Kinase: PHKG1 (phosphorylase kinase catalytic subunit gamma 1)
